Organism: Caenorhabditis elegans
Source: WormBase development annotations

Genes expressed at this stage: WBPaper00040986 (57):
alr-1, ama-1, attf-4, C25D7.10, C50F7.5, cdc-5L, ceh-16, ceh-21, ceh-41, ceh-43, ceh-6, cep-1, cnd-1, dhhc-10, die-1, dsl-1, egl-27, egl-5, elt-1, elt-6, eor-1, F21D5.9, fkh-4, gadr-1, ges-1,
glp-1, lin-26, lin-32, lin-39, lsy-27, mab-5, madf-10, mnm-2, moe-3, myrf-2, nfyb-1, nhr-171, nhr-23, nhr-25, nhr-49, nhr-68, nhr-69, pal-1, pgp-3, pha-4, R144.3, rad-54.L2, rbm-26, saeg-2, sdz-28,
sup-37, swsn-7, tbx-8, tps-2, ttx-3, unc-130, zip-8

Life stage: 348 min post first-cleavage Ce
The time period encompassing the 348th minute post first cleavage at 20 Centigrade with respect to Sulston's lineage tree.
Identifier: WBls:0000459
Parent terms: is a occurrent; is a C. elegans life stage occurring during enclosing embryo; part of enclosing embryo Ce
